Cell type: T follicular helper(Tfh) cell, Peripheral blood, Peripheral T-cell lymphoma
Species: Homo sapiens
Database: CellMarker 2.0
Cell Ontology: CL:0002038
Papers: Fusion transcripts FYN-TRAF3IP2 and KHDRBS1-LCK hijack T cell receptor signaling in peripheral T-cell lymphoma, not otherwise specified. Nature communications 2021 (PMID 34140493)
Tissue: Peripheral blood
Condition: Peripheral T-cell lymphoma

Marker genes (5):
- BCL6 (BCL6 transcription repressor): experiment (PMID 34140493)
- CXCL13 (C-X-C motif chemokine ligand 13): experiment (PMID 34140493)
- CXCR5 (C-X-C motif chemokine receptor 5): experiment (PMID 34140493)
- ICOS (inducible T cell costimulator): experiment (PMID 34140493)
- PDCD1 (programmed cell death 1): experiment (PMID 34140493)
